Organism: Mus musculus
Source: CellMarker 2.0
Tissue: Lung
Condition: normal

Marker genes (9):
- Ly6a (lymphocyte antigen 6 family member A): reported as Sca-1; experiment (PMID 30682454)
- Cd69 (CD69 antigen): experiment (PMID 35075279)
- IL-17RB: experiment (PMID 35075279)
- Il2ra (interleukin 2 receptor, alpha chain): reported as CD25; experiment (PMID 35075279)
- Nrp1 (neuropilin 1): experiment (PMID 35075279)
- Il7r (interleukin 7 receptor): reported as CD127; experiment (PMID 30682454)
- Klrg1 (killer cell lectin-like receptor subfamily G, member 1): experiment (PMID 35075279)
- Il1rl1 (interleukin 1 receptor-like 1): experiment (PMID 35075279)
- SCA1: experiment (PMID 35075279)

Cell type: Innate lymphoid cell, Lung
Cell Ontology: CL:0001065
Papers: Induction of human regulatory innate lymphoid cells from group 2 innate lymphoid cells by retinoic acid. The Journal of allergy and clinical immunology 2019 (PMID 30682454) | Neuropilin-1 mediates lung tissue-specific control of ILC2 function in type 2 immunity. Nature immunology 2022 (PMID 35075279)
